# MP_ABNORMAL_T_WAVE

Organism: Mus musculus
Source: MSigDB 2026.2.Mm, Mammalian Phenotype Ontology

any anomaly in the T wave which is normally caused by the repolarization (or recovery) of the ventricles

Members (8):
- Ctsl (cathepsin L)
- Dsp (desmoplakin)
- Hcn3 (hyperpolarization-activated, cyclic nucleotide-gated K+ 3)
- Kcne3 (potassium voltage-gated channel, Isk-related subfamily, gene 3)
- Kcnq1 (potassium voltage-gated channel, subfamily Q, member 1)
- Mypn (myopalladin)
- Scn5a (sodium channel, voltage-gated, type V, alpha)
- Vegfa (vascular endothelial growth factor A)

Exact source: MP:0010505
